MET (MET proto-oncogene, receptor tyrosine kinase)
Homo sapiens, KEA3, PIPs library

Content: binding partners predicted by PIPs

Interacting proteins (40):
- ABL1 (ABL proto-oncogene 1, non-receptor tyrosine kinase)
- AXL (AXL receptor tyrosine kinase)
- BMX (BMX non-receptor tyrosine kinase)
- CBL (Cbl proto-oncogene)
- CBLB (Cbl proto-oncogene B)
- CBLC (Cbl proto-oncogene C)
- CTTN (cortactin)
- EGFR (epidermal growth factor receptor)
- EPHB2 (EPH receptor B2)
- ERBB2 (erb-b2 receptor tyrosine kinase 2)
- ERBB3 (erb-b2 receptor tyrosine kinase 3)
- FER (FER tyrosine kinase)
- FGFR3 (fibroblast growth factor receptor 3)
- FLT1 (fms related receptor tyrosine kinase 1)
- FYN (FYN proto-oncogene, Src family tyrosine kinase)
- GRAP (GRB2 related adaptor protein)
- GRB10 (growth factor receptor bound protein 10)
- GRB2 (growth factor receptor bound protein 2)
- KDR (kinase insert domain receptor)
- MST1R (macrophage stimulating 1 receptor)
- PDGFRB (platelet derived growth factor receptor beta)
- PLG (plasminogen)
- PTK2B (protein tyrosine kinase 2 beta)
- PTK6 (protein tyrosine kinase 6)
- RAN (RAN, member RAS oncogene family)
- RANBP3 (RAN binding protein 3)
- RELB (RELB proto-oncogene, NF-kB subunit)
- RET (ret proto-oncogene)
- SHC2 (SHC adaptor protein 2)
- SHC3 (SHC adaptor protein 3)
- SHC4 (SHC adaptor protein 4)
- SOS1 (SOS Ras/Rac guanine nucleotide exchange factor 1)
- STAT1 (signal transducer and activator of transcription 1)
- STAT5A (signal transducer and activator of transcription 5A)
- STAT5B (signal transducer and activator of transcription 5B)
- SYK (spleen associated tyrosine kinase)
- WAS (WASP actin nucleation promoting factor)
- WASL (WASP like actin nucleation promoting factor)
- YWHAB (tyrosine 3-monooxygenase/tryptophan 5-monooxygenase activation protein beta)
- ZAP70 (zeta chain of T cell receptor associated protein kinase 70)
